striated muscle cell differentiation (GO:0051146)
Mus musculus, miEAA, GO Annotations indirect mature

microRNAs (72):
- mmu-let-7b-5p
- mmu-miR-101a-3p
- mmu-miR-106b-5p
- mmu-miR-1187
- mmu-miR-1192
- mmu-miR-1198-5p
- mmu-miR-122-5p
- mmu-miR-124-3p
- mmu-miR-125b-5p
- mmu-miR-126a-5p
- mmu-miR-136-5p
- mmu-miR-141-3p
- mmu-miR-143-3p
- mmu-miR-145a-5p
- mmu-miR-149-5p
- mmu-miR-150-5p
- mmu-miR-155-5p
- mmu-miR-17-5p
- mmu-miR-181a-5p
- mmu-miR-182-5p
- mmu-miR-1912-3p
- mmu-miR-199a-3p
- mmu-miR-200a-3p
- mmu-miR-200b-3p
- mmu-miR-200c-3p
- mmu-miR-20a-5p
- mmu-miR-210-3p
- mmu-miR-214-3p
- mmu-miR-223-3p
- mmu-miR-24-3p
- mmu-miR-26a-5p
- mmu-miR-297a-5p
- mmu-miR-29b-1-5p
- mmu-miR-301b-3p
- mmu-miR-30e-5p
- mmu-miR-324-3p
- mmu-miR-335-5p
- mmu-miR-340-5p
- mmu-miR-342-5p
- mmu-miR-344d-3p
- mmu-miR-344e-3p
- mmu-miR-34b-5p
- mmu-miR-3572-3p
- mmu-miR-362-5p
- mmu-miR-410-3p
- mmu-miR-425-5p
- mmu-miR-448-3p
- mmu-miR-466a-5p
- mmu-miR-466d-5p
- mmu-miR-466e-5p
- mmu-miR-466h-5p
- mmu-miR-466i-5p
- mmu-miR-466j
- mmu-miR-466k
- mmu-miR-466l-5p
- mmu-miR-466m-5p
- mmu-miR-466n-5p
- mmu-miR-466p-5p
- mmu-miR-495-3p
- mmu-miR-511-3p
- mmu-miR-541-5p
- mmu-miR-615-5p
- mmu-miR-669a-3-3p
- mmu-miR-669a-3p
- mmu-miR-669b-5p
- mmu-miR-669i
- mmu-miR-669j
- mmu-miR-669m-5p
- mmu-miR-669o-3p
- mmu-miR-709
- mmu-miR-7b-5p
- mmu-miR-9-5p
